Organism: Canis lupus familiaris
Source: Gene Ontology annotations
Aspect: molecular function
Evidence codes: IBA biological aspect of ancestor; IEA electronic annotation

Genes annotated directly (1):
- CHAT: enables, IEA; IBA

GO term: choline O-acetyltransferase activity
Catalysis of the reaction: acetyl-CoA + choline = acetylcholine + CoA.
Identifier: GO:0004102
Parent terms: is a O-acetyltransferase activity
